microRNA set: SBSN
Species: Homo sapiens
Database: miEAA, miRTarBase mature

microRNAs (1):
- hsa-miR-106b-5p
